GO term: squalene synthase [NAD(P)H] activity
Species: Danio rerio
Database: Gene Ontology annotations
Description: Catalysis of the reaction: 2 (2E,6E)-farnesyl diphosphate + H+ + NAD(P)H = 2 diphosphate + NAD(P)+ + squalene.
Identifier: GO:0051996
Synonyms: presqualene synthase activity; presqualene-diphosphate synthase activity; squalene synthase activity
Parent terms: is a prenyltransferase activity
Aspect: molecular function
Evidence codes: IBA biological aspect of ancestor; IEA electronic annotation

Genes annotated directly (1):
- fdft1 (farnesyl-diphosphate farnesyltransferase 1): enables, IEA; IBA
